Organism: Mus musculus
Source: Enrichr library MGI Mammalian Phenotype Level 4 2024
Set type: genes associated with a phenotype
Resource: http://www.informatics.jax.org/

Genes (25):
Aifm1 Angptl4 Atg9b Atoh7 Bmp4 Bnip3 Cacna1f Crbn Dsc3 Gli3 Gpx7 Hcls1 Krit1 Mitf Npas2 Phldb2 Prepl Rbm20 Rpl24 Six6 Smoc1 Tfam Timp4 Trp53 Vsx2

Gene list: Absent Optic Nerve MP:0001333
